# cortical granule exocytosis

Organism: Macaca mulatta
Source: Gene Ontology annotations
Aspect: biological process
Evidence codes: IEA electronic annotation

The process of secretion by a cell that results in the release of intracellular molecules contained within a cortical granule by fusion of the vesicle with the plasma membrane of a cell. A cortical granule is a specialized secretory vesicle that is released during egg activation that changes the surface of the egg to prevent polyspermy.

Genes annotated directly (1):
- MYH9 (myosin heavy chain 9): involved in, IEA

Identifier: GO:0060471
Parent terms: is a calcium-ion regulated exocytosis; part of prevention of polyspermy
